Organism: Danio rerio
Source: Alliance of Genome Resources disease annotations
Evidence codes: IEA electronic annotation

Associated genes (1):
- slc25a46 (solute carrier family 25 member 46): implicated via orthology, IEA based on SLC25A46 (Hsa)

Disease: pontocerebellar hypoplasia type 1E
A pontocerebellar hypoplasia type 1 characterized by onset shortly after birth of severe hypotonia and respiratory insufficiency with most patients dying within weeks of birth that has material basis in homozygous or compound heterozygous mutation in the SLC25A46 gene on chromosome 5q22.1.
Identifier: DOID:0112330
Synonyms: PCH1E
Parent terms: is a autosomal recessive disease; is a pontocerebellar hypoplasia type 1
